Gene set: antimicrobial humoral response
Species: Homo sapiens
Database: Harmonizome dataset GO Biological Process Annotations 2023
Description: An immune response against microbes mediated through a body fluid. Examples of this process are seen in the antimicrobial humoral response of Drosophila melanogaster and Mus musculus. (Gene Ontology, GO_0019730)
Link: http://amigo.geneontology.org/amigo/term/GO_0019730
Set type: biological process
Association: gene-biological process associations from curated gene annotations
Measurement: association by literature curation

Genes (101):
ANG AZU1 BPIFA1 CAMP CCL13 COLEC11 CST9 CST9L CST9LP1 CTSG CXCL1 CXCL10 CXCL11 CXCL13 CXCL14 CXCL2 CXCL3 CXCL5 CXCL6 CXCL8 CXCL9 DEFA1 DEFA3 DEFA4 DEFA5
DEFA6 DEFB1 DEFB118 DEFB126 DEFB127 DEFB4A F2 F3 FAM3A FAU GALP GAPDH GNLY H2BC11 H2BC12 H2BC12L H2BC21 H2BC8 HLA-A HLA-E HMGN2 IGHA1 IGHA2 IGHM IGKV3-20
IL36RN JCHAIN KRT6A LEAP2 LTF LYZ MUC7 NRG1 PF4 PF4V1 PGLYRP1 PGLYRP3 PGLYRP4 PI3 PLA2G1B PLA2G6 PPBP PRSS2 PRSS3 PRTN3 RARRES2 REG1A REG1B REG3A REG3G
RNASE3 RNASE6 RNASE7 ROMO1 RPL30 RPL39 RPS19 S100A12 S100A7 S100A9 SEMG1 SEMG2 SLC11A1 SLPI SPAG11B SPRR2A TSLP WFDC10A WFDC10B WFDC11 WFDC12 WFDC13 WFDC2 WFDC3 WFDC5
WFDC9
